Organism: Mus musculus
Source: miEAA, GO Annotations indirect mature

microRNAs (10):
mmu-miR-124-3p, mmu-miR-125b-5p, mmu-miR-1969, mmu-miR-19a-3p, mmu-miR-296-3p, mmu-miR-298-5p, mmu-miR-31-5p, mmu-miR-3473c, mmu-miR-351-5p, mmu-miR-5124a

microRNA set: positive regulation of hair follicle development (GO:0051798)
